FZD1
Homo sapiens, miEAA, miRTarBase mature

microRNAs (15):
hsa-miR-215-5p hsa-miR-204-5p hsa-miR-335-5p hsa-miR-7853-5p hsa-miR-105-5p hsa-miR-7109-3p hsa-miR-651-3p hsa-miR-1252-5p hsa-miR-31-5p hsa-miR-522-3p hsa-miR-372-5p hsa-miR-1537-3p hsa-miR-6124 hsa-miR-192-5p hsa-miR-224-3p
